Organism: Homo sapiens
Source: miEAA, GO Annotations indirect mature

microRNAs (221):
hsa-miR-3929, hsa-miR-3926, hsa-miR-1180-3p, hsa-miR-3617-5p, hsa-miR-940, hsa-miR-6817-3p, hsa-miR-6873-3p, hsa-miR-548at-5p, hsa-miR-4436b-3p, hsa-miR-93-5p, hsa-miR-6879-5p, hsa-miR-107, hsa-miR-7843-5p, hsa-miR-520c-3p, hsa-miR-4786-5p, hsa-miR-4474-5p, hsa-miR-6730-3p, hsa-miR-665, hsa-miR-181c-5p, hsa-miR-200c-3p, hsa-miR-512-5p, hsa-miR-3613-3p, hsa-miR-3616-3p, hsa-miR-181a-5p, hsa-miR-3144-3p,
hsa-miR-4685-5p, hsa-miR-449a, hsa-miR-3139, hsa-miR-6735-5p, hsa-miR-6511a-5p, hsa-miR-425-5p, hsa-miR-4668-5p, hsa-miR-1915-3p, hsa-miR-98-5p, hsa-miR-301b-5p, hsa-miR-193a-3p, hsa-miR-181b-5p, hsa-miR-4447, hsa-miR-7160-3p, hsa-miR-125b-2-3p, hsa-miR-548e-5p, hsa-miR-194-3p, hsa-miR-449b-5p, hsa-miR-5006-5p, hsa-miR-4653-5p, hsa-miR-138-5p, hsa-miR-323b-3p, hsa-miR-2355-5p, hsa-miR-4802-3p, hsa-miR-34c-5p,
hsa-miR-155-5p, hsa-miR-5680, hsa-miR-3157-5p, hsa-miR-1911-3p, hsa-miR-877-3p, hsa-miR-513b-5p, hsa-miR-642b-3p, hsa-miR-124-3p, hsa-miR-3921, hsa-miR-6808-5p, hsa-miR-548bb-3p, hsa-miR-7110-3p, hsa-miR-34a-3p, hsa-miR-4722-5p, hsa-miR-196b-3p, hsa-miR-6828-5p, hsa-miR-217-5p, hsa-miR-4783-3p, hsa-miR-4253, hsa-let-7c-5p, hsa-miR-6893-5p, hsa-miR-23a-3p, hsa-miR-6764-5p, hsa-miR-4699-5p, hsa-miR-3199,
hsa-miR-6858-5p, hsa-miR-548t-3p, hsa-miR-4669, hsa-miR-5698, hsa-miR-3975, hsa-miR-4726-3p, hsa-miR-578, hsa-miR-15a-5p, hsa-miR-6778-3p, hsa-miR-1538, hsa-miR-498-5p, hsa-miR-16-5p, hsa-miR-3928-3p, hsa-miR-548ap-3p, hsa-miR-28-5p, hsa-miR-543, hsa-miR-373-3p, hsa-miR-142-5p, hsa-miR-181d-5p, hsa-let-7b-5p, hsa-miR-3689d, hsa-miR-4755-3p, hsa-miR-7162-3p, hsa-miR-8076, hsa-miR-615-3p,
hsa-miR-23b-3p, hsa-miR-3188, hsa-miR-4525, hsa-miR-125b-5p, hsa-miR-9-5p, hsa-miR-34a-5p, hsa-miR-548d-3p, hsa-miR-6851-5p, hsa-miR-6507-3p, hsa-miR-3972, hsa-miR-4632-5p, hsa-miR-424-5p, hsa-miR-34b-5p, hsa-miR-27b-3p, hsa-miR-6783-5p, hsa-miR-128-3p, hsa-miR-22-3p, hsa-miR-6753-5p, hsa-miR-216a-5p, hsa-miR-6798-5p, hsa-miR-8052, hsa-miR-6771-3p, hsa-miR-5008-5p, hsa-miR-1224-5p, hsa-miR-155-3p,
hsa-miR-4519, hsa-miR-708-5p, hsa-miR-6825-5p, hsa-miR-8485, hsa-miR-193b-3p, hsa-miR-126-3p, hsa-miR-3148, hsa-miR-4478, hsa-miR-132-3p, hsa-miR-1246, hsa-miR-484, hsa-miR-485-5p, hsa-miR-4779, hsa-miR-215-5p, hsa-miR-874-5p, hsa-miR-548ac, hsa-miR-100-3p, hsa-miR-548s, hsa-miR-3978, hsa-miR-4487, hsa-miR-3918, hsa-miR-301a-5p, hsa-miR-221-3p, hsa-let-7a-5p, hsa-miR-146a-3p,
hsa-miR-17-5p, hsa-miR-3973, hsa-miR-6794-5p, hsa-miR-6838-5p, hsa-miR-328-3p, hsa-miR-29c-3p, hsa-miR-2467-5p, hsa-miR-486-3p, hsa-miR-103a-3p, hsa-miR-6849-3p, hsa-miR-497-5p, hsa-miR-449c-5p, hsa-miR-451b, hsa-miR-6799-5p, hsa-miR-7111-5p, hsa-miR-548z, hsa-miR-625-5p, hsa-miR-2682-5p, hsa-miR-198, hsa-miR-6837-5p, hsa-miR-199b-5p, hsa-miR-1910-3p, hsa-miR-133b, hsa-miR-4665-5p, hsa-miR-4279,
hsa-miR-5010-5p, hsa-miR-4689, hsa-miR-4764-5p, hsa-miR-4723-5p, hsa-miR-4649-3p, hsa-miR-7113-5p, hsa-miR-1275, hsa-miR-4423-3p, hsa-miR-204-5p, hsa-miR-548h-3p, hsa-miR-4666b, hsa-miR-192-5p, hsa-miR-6870-5p, hsa-miR-520g-3p, hsa-miR-520h, hsa-miR-6805-5p, hsa-miR-671-5p, hsa-miR-6079, hsa-miR-6884-5p, hsa-miR-4745-3p, hsa-miR-4999-3p, hsa-miR-195-5p, hsa-miR-4634, hsa-miR-4777-3p, hsa-miR-642a-3p,
hsa-miR-365b-5p, hsa-miR-1296-3p, hsa-miR-6089, hsa-miR-3915, hsa-miR-4472, hsa-miR-4304, hsa-miR-4691-3p, hsa-miR-4716-3p, hsa-miR-15b-5p, hsa-miR-199a-5p, hsa-miR-4457, hsa-miR-5583-3p, hsa-miR-1202, hsa-miR-3190-5p, hsa-miR-6840-3p, hsa-miR-641, hsa-miR-1-3p, hsa-miR-92a-3p, hsa-miR-548aa, hsa-miR-331-3p, hsa-miR-365a-5p

microRNA set: rDNA heterochromatin (GO:0033553)
